GOBP_POSITIVE_REGULATION_OF_RELAXATION_OF_MUSCLE
Homo sapiens, MSigDB 2026.2.Hs, GO biological process

positive regulation of relaxation of muscle

Exact source: GO:1901079

Members (5):
- ABCC8 (ATP binding cassette subfamily C member 8)
- CHGA (chromogranin A)
- GNAI1 (G protein subunit alpha i1)
- HRC (histidine rich calcium binding protein)
- NPR3 (natriuretic peptide receptor 3)
